biotin transmembrane transporter activity
Arabidopsis thaliana, Gene Ontology annotations

Enables the transfer of biotin from one side of a membrane to the other. Biotin is cis-tetrahydro-2-oxothieno(3,4-d)imidazoline-4-valeric acid; the (+) enantiomer is very widely distributed in cells and serves as a carrier in a number of enzymatic beta-carboxylation reactions.

Identifier: GO:0015225
Parent terms: is a monocarboxylic acid transmembrane transporter activity; is a vitamin transmembrane transporter activity; is a sulfur compound transmembrane transporter activity
Aspect: molecular function
Evidence codes: IMP mutant phenotype

Genes annotated directly (1):
- SUC5 (Major facilitator superfamily protein): enables, IMP PMID:23031218
